# heart trabecula formation

Organism: Homo sapiens
Source: Gene Ontology annotations
Aspect: biological process
Evidence codes: IBA biological aspect of ancestor; IEA electronic annotation; ISS sequence or structural similarity

The process of creating a trabecula in the heart. A trabecula is a tissue element in the form of a small beam, strut or rod.

Genes annotated directly (5):
- BMP10 (bone morphogenetic protein 10): involved in, ISS; IEA
- HEY2 (hes related family bHLH transcription factor with YRPW motif 2): involved in, IEA
- RBP4 (retinol binding protein 4): involved in, ISS; IEA
- ADGRG6 (adhesion G protein-coupled receptor G6): involved in, IBA
- FHL2 (four and a half LIM domains 2): involved in, IEA

Genes annotated directly: involved in, ISS (4):
- TGFBR3 (transforming growth factor beta receptor 3)
- HEY1 (hes related family bHLH transcription factor with YRPW motif 1)
- TEK (TEK receptor tyrosine kinase)
- FKBP1A (FKBP prolyl isomerase 1A)

Identifier: GO:0060347
Synonyms: cardiac trabecula formation; cardiac trabeculation; heart trabeculation
Parent terms: is a trabecula formation; part of cardiac chamber morphogenesis; part of heart trabecula morphogenesis
